Relations of Homo sapiens AP3B1 in MSigDB transcription factor motif sets, through Pathway Commons

AP3B1 has its expression controlled by ELK1.